# Trichocyst

Organism: Homo sapiens
Source: Harmonizome dataset COMPARTMENTS Text-mining Protein Localization Evidence Scores 2025
Set type: cellular component
Association: protein-cellular component associations from automated text-mining of biomedical literature
Measurement: association by text-mining

A crystalline exocytotic organelle composed of small, acidic proteins existing primarily as disulphide-linked dimers. The trichocyst is an organelle that releases long filamentous proteins that capture predators in nets to slow them down when the cell is disturbed. The protein is nontoxic and shaped like a long, striated, fibrous shaft. (Gene Ontology, GO_0055039)

Genes (233):
SERPINB6, CEP20, RCC1L, TMEM221, SORT1, DICER1, ELAPOR1, RYR1, CALM3, PIWIL4, RYR2, HVCN1, PIWIL1, PIBF1, PHF13, CHCHD5, CD302, SFI1, TNFRSF6B, ENTPD3, ENTPD8, IL16, MYOF, TMEM266, PRKG2,
CCDC61, STX7, CD99, OFD1, IFT57, CLEC5A, MORN2, PHF6, EMP1, AP3M2, EML5, ADCY10, RBL1, SCG2, LRRCC1, KIAA0753, IFT46, MINK1, CFAP300, RAB32, PML, TBL1X, CHGA, CCP110, ENTPD1,
ATP4A, ATP12A, IFT20, CYTH1, TPTE2, RPL29, IFT88, VPS39, TBPL1, AP3S2, PXDNL, PRKG1, PXDN, TUBE1, IFT52, ITPRID2, DNAH8, TESPA1, CRMP1, CETN2, ITPR3, UPRT, RAB11A, DTX1, ITPR1,
FUZ, SNRNP40, AP3S1, GTPBP4, CD226, DAW1, CALML3, TMEM107, CDIPT, ALAD, CBLL1, INO80B, CETN3, IFT56, RPGRIP1L, NECTIN4, ARFGEF1, RCC1, IFT172, PIGR, DHFR, CHIT1, SYT1, POC1B, CALML6,
CALML4, CALML5, VPS18, MRM2, RAB22A, NECTIN1, SYNGAP1, RHOD, EXOSC6, DPYSL4, CEP164, ENTPD2, IFT38, PLP1, SASS6, TCTN2, KIF17, DNAH2, VIPAS39, CHIA, SYT2, C2CD3, POC5, LOC102724560, SHLD1,
SLC9A1, AHCYL2, B9D2, CEP89, CHST15, CEP350, SRL, MST1R, SCLT1, VCAN, GH2, KIAA0586, TMEM216, SS18, LSM7, HMBS, ARFGEF2, RAB20, SNX18, POLR2F, KIF24, WT1, ZPR1, TUBD1, CYREN,
ZNF410, FBL, PLEK2, AP1S1, STX19, PLEK, CNTROB, JPH4, CFAP20, TMX1, MYRIP, INS, CEP120, CEP131, FBF1, MYH14, NUBPL, AP2S1, PDE1C, CEP290, MYO5C, CEP83, MYBBP1A, RAP2B, CEP97,
POLR2B, NADK, TGFBRAP1, IFT25, MYO9B, MTUS1, EPS15L1, COPS3, SCGN, PPME1, DNAH1, SNRPD3, RPL36, DNAH9, ARF3, VPS8, UNC13B, CEP63, RER1, DPYSL2, IFT80, CNTRL, SERPINF2, NFU1, NAE1,
JPH3, SPO11, ANXA2, EXOSC1, CPOX, RPGRIP1, GTF2B, IQGAP1, AHCYL1, SFMBT1, IGDCC3, SNAP23, RAB6A, IFT27, HORMAD2, MYO5B, DNAJC10, VARS1, SELENON, MAGOHB, ANXA8L1, ROM1, H2BK1, CALU, CTSS,
H2BW2, H2BW1, ERI1, FMNL1, H2BC12L, H2BC13, PHF12, H2BC18

Link: http://amigo.geneontology.org/amigo/term/GO:0055039
